triose-phosphate isomerase activity
Gallus gallus, Gene Ontology annotations

Catalysis of the reaction: D-glyceraldehyde 3-phosphate = dihydroxyacetone phosphate.

Identifier: GO:0004807
Parent terms: is a intramolecular oxidoreductase activity, interconverting aldoses and ketoses
Aspect: molecular function
Evidence codes: IBA biological aspect of ancestor; IEA electronic annotation; ISS sequence or structural similarity

Genes annotated directly (1):
- TPI1 (triosephosphate isomerase 1): enables, IEA; ISS; IBA
